Compound: 7,8-Benzoflavone
Species: Homo sapiens
Database: DSigDB
Evidence: PubChem bioassay activity

Targets (6):
- TSHR (thyroid stimulating hormone receptor): Potency 31.6228 uM
- CYP3A4 (cytochrome P450 family 3 subfamily A member 4): Potency 12.5893 uM
- MAPK1 (mitogen-activated protein kinase 1): Potency 31.6228 uM
- TP53 (tumor protein p53): Potency 31.6228 uM
- CYP2C19 (cytochrome P450 family 2 subfamily C member 19): Potency 1.9953 uM
- CYP1A2 (cytochrome P450 family 1 subfamily A member 2)
